Organism: Xenopus tropicalis
Source: Gene Ontology annotations
Aspect: biological process
Evidence codes: IBA biological aspect of ancestor; ISS sequence or structural similarity

Genes annotated directly (2):
- bicdl1 (BICD family like cargo adaptor 1): acts upstream of or within, ISS | involved in, IBA
- bicdl2 (BICD family like cargo adaptor 2): involved in, IBA

GO term: Golgi to secretory granule transport
The directed movement of proteins from the Golgi to a secretory granule. The secretory granule is a membrane-bounded particle, usually protein, formed in the granular endoplasmic reticulum and the Golgi complex.
Identifier: GO:0055107
Parent terms: is a intracellular transport
